Organism: Homo sapiens
Source: miEAA, GO Annotations indirect mature

microRNAs (55):
- hsa-miR-6748-3p
- hsa-miR-216b-5p
- hsa-miR-26b-5p
- hsa-miR-4690-5p
- hsa-miR-378a-5p
- hsa-miR-502-5p
- hsa-miR-4310
- hsa-miR-335-5p
- hsa-miR-3646
- hsa-miR-1252-3p
- hsa-miR-34a-3p
- hsa-miR-1224-3p
- hsa-miR-607
- hsa-miR-5699-3p
- hsa-let-7b-5p
- hsa-miR-19b-1-5p
- hsa-miR-4705
- hsa-miR-4762-5p
- hsa-miR-1915-5p
- hsa-miR-6807-5p
- hsa-miR-6826-5p
- hsa-miR-511-5p
- hsa-miR-2115-5p
- hsa-miR-6830-3p
- hsa-miR-6165
- hsa-miR-107
- hsa-miR-186-5p
- hsa-miR-7705
- hsa-miR-7152-5p
- hsa-miR-2114-3p
- hsa-miR-7-5p
- hsa-miR-6800-3p
- hsa-miR-3671
- hsa-miR-6841-3p
- hsa-miR-4421
- hsa-miR-516a-3p
- hsa-miR-103a-3p
- hsa-miR-6823-3p
- hsa-miR-6510-5p
- hsa-miR-1972
- hsa-miR-769-5p
- hsa-miR-516b-3p
- hsa-miR-335-3p
- hsa-miR-3617-3p
- hsa-miR-1283
- hsa-miR-1305
- hsa-miR-486-5p
- hsa-miR-125b-5p
- hsa-miR-7162-5p
- hsa-miR-7157-5p
- hsa-miR-3977
- hsa-miR-580-3p
- hsa-miR-1-3p
- hsa-miR-186-3p
- hsa-miR-8066

microRNA set: lacrimal gland development (GO:0032808)
